GO term: positive regulation of telomere maintenance via telomerase
Species: Canis lupus familiaris
Database: Gene Ontology annotations
Description: Any process that activates or increases the frequency, rate or extent of the addition of telomeric repeats by telomerase.
Identifier: GO:0032212
Synonyms: up regulation of telomere maintenance via telomerase activity; up-regulation of telomere maintenance via telomerase activity; upregulation of telomere maintenance via telomerase activity
Parent terms: is a regulation of telomere maintenance via telomerase; is a positive regulation of telomere maintenance via telomere lengthening; is a positive regulation of DNA biosynthetic process
Regulates: positively regulates telomere maintenance via telomerase
Aspect: biological process
Evidence codes: IEA electronic annotation

Genes annotated directly (2):
- ATM (ATM serine/threonine kinase): involved in, IEA
- FBXO4 (F-box protein 4): involved in, IEA
